Transcription factor: ZNF391 (zinc finger protein 391)
Species: Homo sapiens
Database: ChEA3 tissue library, hematopoietic
Content: genes co-expressed with the factor in samples of this tissue

Co-expressed genes (300):
AC140725.7, CTB-118P15.3, OR4A46P, THAP12P6, RP11-67H24.1, YY1P2, OR52M2P, AC067940.1, RP13-977E11.1, MTND3P10, EIF2AP4, FABP5P6, RPL7AP7, ZNF736P6Y, HMGN2P22, CNOT4P1, AC003045.1, CFHR2, GTF2F2P2, KRT25, RHOQ, PSORS1C2, RPL30P9, FEM1AP2, RPL23AP76,
HMGN1P30, RP11-529J17.1, RP11-529G21.3, KLK9, PELI2, RP11-90K18.1, HCFC2P1, RP11-448N11.1, TAF9B, CDH22, TRIM43B, RP11-539D10.1, TXNDC8, TPT1P13, BOLA3P4, CYP51A1P2, ENTREP1, POC5, SLBP, TERF1P1, DNAJA1P4, ZKSCAN2, METTL26, SLC25A41, BUB3P1,
ATG4D, EEF1A1P33, RP11-220H4.6, ADCY8, RBP3, RPL23AP77, PPIAP33, RP11-433C9.3, RP11-79P5.3, NPM1P45, MAP2K4P1, HTR3E, RP11-389O22.5, GAR1, MTND5P27, CTC-360J11.5, RP11-317N8.4, RP4-614C10.3, AC068044.1, CIMIP2A, FA2H, AC003006.7, AC125238.2, RP11-333A23.1, ZNF736P1Y,
MTND5P28, PCDH19, MRPS10, VAV1, RP11-758G22.2, DDX42, SUB1P3, KIR3DL2, RPS15P5, MAP3K19, EME1, HSD3B2, YIPF1, GHRHR, ACOT12, RPL21P112, RPS7P8, KRT8P24, AC012501.3, MALSU1, HS3ST5, RP11-568J23.1, GMPS, RHOQP2, RMI2,
GLP2R, SUB1P1, RPL23P11, RP11-429O2.1, RP11-346C16.4, RP11-78H18.2, XPO1, RPL12P2, MYH7, LANCL1, ACTG1P15, OAS1, OXR1, ZMAT5, TBCAP3, VARS2, CTB-1048E9.7, HSP90AB6P, MRPS10P1, CTC-340A15.1, PRKAR1B, PPP1R36, GCC2, RANBP10, ANKRD30B,
SEH1L, SLC39A11, RP3-399J4.2, RHOQP3, SLC60A2, WEE1, CDC42P5, ACTA1, JPH3, AC074019.2, MAFK, EXOC3L2, RP11-113A11.1, LYRM4, CTD-2086L14.1, LNPK, HMGXB3, RPL12P6, TRAPPC1, TEDC1, LGALS17A, DHRS4, MBD4, BRD7P2, TMEM185B,
USP29, EEF1A1P28, ZNF876P, RPL17P25, GUSBP3, ENSA, C6orf62, HINT2, MFSD2B, RPL21P71, RPL21P116, RPL12P10, RPL12P33, RPS14P8, RP11-321A17.3, CHMP1A, RP11-74E24.2, RP11-561B11.1, RP11-613M10.9, DNAJB1, RP11-490H24.5, WRAP53, GPR156, CCBE1, AC009414.1,
RP11-563H6.1, MTCO2P2, BCL2L2-PABPN1, ENTREP3, C1orf167, ATXN7L1, NDUFA5P3, MGAT4EP, RPL12P8, ZBTB11, BCL11A, RPS20P10, NDUFA6, FSD1L, ABCA4, CFAP97, SNRPB, ZC3H11A, NAPSA, VWDE, VPS29, RP11-403D15.1, L3MBTL1, ARF1, RPL21P106,
PTPRH, RPL12P4, ZBTB22, UBE2K, UGT1A1, ACP7, ACTBP11, TMEM86B, KLHL34, RP11-492M23.2, AC022182.2, RPL27AP5, CCL15, FAM221B, AC092155.1, RPL7P58, GOLIM4, RPL21P4, PTPN2, FRG2B, ACTBP2, PYDC1, ZNF671, XBP1, RPL23AP82,
HSP90AA2P, TADA1, AC007969.5, SLC10A1, RPL12P16, RP11-824M15.3, DNAJC8, CLGN, LRRC4B, RP11-101P17.15, RP11-112N19.2, PCSK1, RPS15AP12, TSPAN10, ARL11, CDC5L, TM4SF19-DYNLT2B, APOD, KRCC1, RP3-393E18.1, FOSL1P1, SPATA13, SMARCC1, NOCT, RPL10AP2,
ESD, PIK3C2G, RP11-336N8.3, DNAAF19, RPS23P10, RP11-16F15.2, TOR2A, PTK6, MTND5P32, ANKRD20A11P, RP3-461F17.3, PCDHGA5, ARHGEF2, CTD-2270N23.1, TMEM78, RP11-267J23.1, RP2, RP11-339A7.1, CLUHP10, SPATA32, RPL21P33, CR2, ZNF774, CKS2, RP11-549L6.2,
RPL7AP66, NOP16, RP1-40G4P.1, CNPY2, RP11-553P9.1, DDX54, ANGPTL4, DCAF16, EMG1, ZNF343, RP11-618P17.4, LDAF1, THOC2, RP11-832N8.1, RP13-585F24.1, CDC14A, VN1R2, AMPH, RP11-118F2.2, MTND4P26, EBF2, RPL21P120, SRSF12, RPL21P39, SMC2
